Organism: Rattus norvegicus
Source: Gene Ontology annotations
Aspect: molecular function
Evidence codes: IEA electronic annotation; ISO sequence orthology; ISS sequence or structural similarity

Genes annotated directly (3):
- Fig4 (FIG4 phosphoinositide 5-phosphatase): enables, IEA; ISO
- Inpp5e (inositol polyphosphate-5-phosphatase E): enables, ISS; IEA; ISO
- Ptprq (protein tyrosine phosphatase, receptor type, Q): enables, IEA

GO term: phosphatidylinositol-3,5-bisphosphate 5-phosphatase activity
Catalysis of the reaction: a 1,2-diacyl-sn-glycero-3-phospho-(1D-myo-inositol-3,5-bisphosphate) + H2O = a 1,2-diacyl-sn-glycero-3-phospho-(1D-myo-inositol-3-phosphate) + phosphate.
Identifier: GO:0043813
Synonyms: phosphatidylinositol 3,5-bisphosphate 5-phosphatase activity
Parent terms: is a phosphatidylinositol phosphate 5-phosphatase activity; is a phosphatidylinositol-3,5-bisphosphate phosphatase activity
